positive regulation of hypoxia-inducible factor-1alpha signaling pathway
Canis lupus familiaris, Gene Ontology annotations

Any process that activates or increases the frequency, rate or extent of hypoxia-inducible factor-1alpha signaling pathway.

Identifier: GO:1902073
Synonyms: activation of HIF1alpha pathway; activation of hypoxia-inducible factor-1alpha signalling pathway; positive regulation of HIF1alpha pathway; positive regulation of hypoxia-inducible factor-1alpha signalling pathway; up regulation of HIF1alpha pathway; up regulation of hypoxia-inducible factor-1alpha signaling pathway
Parent terms: is a regulation of hypoxia-inducible factor-1alpha signaling pathway; is a positive regulation of intracellular signal transduction
Regulates: positively regulates hypoxia-inducible factor-1alpha signaling pathway
Aspect: biological process
Evidence codes: IBA biological aspect of ancestor; IEA electronic annotation

Genes annotated directly (1):
- RWDD3 (RWD domain containing 3): involved in, IEA; IBA
